Organism: Mus musculus
Source: Alliance of Genome Resources disease annotations
Evidence codes: IEA electronic annotation

Associated genes (1):
- Cav1 (caveolin 1, caveolae protein): implicated via orthology, IEA based on CAV1 (Hsa)

Disease: congenital generalized lipodystrophy type 3
A congenital generalized lipodystrophy that has material basis in an autosomal recessive mutation of CAV1 on chromosome 7q31.2.
Identifier: DOID:0111137
Synonyms: Berardinelli-Seip Congenital Lipodystrophy, Type 3; BSCL3; CGL3
Parent terms: is a congenital generalized lipodystrophy
